# prometastatic

Organism: Homo sapiens
Source: Harmonizome dataset GeneRIF Biological Term Annotations
Set type: biological term
Association: gene-biological term associations from literature-supported statements describing functions of genes
Measurement: association by literature curation

Genes (55):
ADAM10 ADAM17 AKT1 ATP6V0C AURKA BIRC5 CCDC88A CTSB CXCL12 CXCL16 CXCL8 CXCR4 ERBB2 F3 FASLG FOXP3 GPNMB HAS2 HIF1A HNRNPD HOXD10 HPSE ID1 ID2 ITGA4
ITGB1 LCN2 LGALS3 LOXL4 MET MGAT5 MIR10B MIR141 MIR146B MIR21 MIR31 MIR409 MIR497 MMP9 NEDD9 NFKB1 PARP1 PTP4A3 RELA S100A4 SEMA3B SERPINB5 SMAD4 ST14 TGFB1
TIMP1 TP53 VEGFA XCR1 ZEB1
